Organism: Homo sapiens
Source: Harmonizome dataset HPO Gene-Disease Associations
Set type: phenotype
Association: gene-phenotype associations by mapping disease genes to disease phenotypes
Measurement: association by data aggregation

Genes (41):
IL17RA, TAFAZZIN, C4A, GJA5, SLC22A5, IL12B, PTPN11, IL10, PRKAR1A, IDUA, CLEC7A, NOD2, ABCC6, PDGFRA, CSRP3, RAF1, MYL3, RFC2, IL17F, MEFV, BAZ1B, TRAF3IP2, BRAF, TLR4, LIMK1,
ELN, IL23R, TBL2, MLX, CARD9, HLA-B, ACTN2, MYH7, STAT4, GTF2I, CLIP2, IL12RB2, STAT1, SP110, GTF2IRD1, GLA

Gene set: abnormality of the endocardium
An abnormality of the endocardium. (Human Phenotype Ontology, HP_0004306)
Link: http://compbio.charite.de/hpoweb/showterm?id=HP:0004306
